Phenotype: larval abdominal 2 anterior commissure
Species: Drosophila melanogaster
Database: FlyBase phenotype annotations (phenotypic class, or the anatomical structure affected)
Description: Any larval abdominal anterior commissure (FBbt:00001110) that is part of some larval abdominal 2 neuromere (FBbt:00111034).
Identifier: FBbt:00001112
Parent terms: is a larval abdominal anterior commissure; part of larval abdominal 2 neuromere

Genes whose perturbation gives this phenotype (1):
- pnt (pointed): pnt<Δ18> PMID:8244007; pnt<Δ56> PMID:8244007
